Organism: Mus musculus
Source: miEAA, GO Annotations indirect mature

microRNAs (35):
mmu-miR-105, mmu-miR-106b-5p, mmu-miR-129-1-3p, mmu-miR-129-2-3p, mmu-miR-129-5p, mmu-miR-150-5p, mmu-miR-155-5p, mmu-miR-17-5p, mmu-miR-181a-5p, mmu-miR-1896, mmu-miR-1971, mmu-miR-1981-5p, mmu-miR-200c-3p, mmu-miR-20a-5p, mmu-miR-291a-3p, mmu-miR-294-3p, mmu-miR-295-3p, mmu-miR-29a-3p, mmu-miR-29b-3p, mmu-miR-302a-3p, mmu-miR-302b-3p, mmu-miR-302d-3p, mmu-miR-3064-5p, mmu-miR-3085-3p, mmu-miR-3110-5p,
mmu-miR-324-3p, mmu-miR-344d-3p, mmu-miR-344e-3p, mmu-miR-369-3p, mmu-miR-374b-5p, mmu-miR-410-3p, mmu-miR-5101, mmu-miR-5125, mmu-miR-5127, mmu-miR-92a-3p

microRNA set: embryonic skeletal joint morphogenesis (GO:0060272)
